GO term: commitment of multipotent stem cells to neuronal lineage in forebrain
Species: Danio rerio
Database: Gene Ontology annotations
Description: The initial commitment of cells whereby the developmental fate of a cell becomes restricted such that it will develop into some type of neuron in the forebrain.
Identifier: GO:0021898
Parent terms: is a forebrain neuron fate commitment
Aspect: biological process
Evidence codes: IMP mutant phenotype

Genes annotated directly (1):
- zdhhc16a (zDHHC palmitoyltransferase 16a): acts upstream of or within, IMP PMID:26663717
